SMIM24 (Homo sapiens): relations recorded in curated interaction databases

SMIM24 interacts with MEP1B (IntAct) [PMID 27180358]; SLC22A1 (BioGRID) [PMID 31318583].